cytoplasmic stress granule
Canis lupus familiaris, Gene Ontology annotations

A dense aggregation in the cytosol composed of proteins and RNAs that appear when the cell is under stress.

Identifier: GO:0010494
Synonyms: cytoplasmic mRNP granule; stress granule
Parent terms: is a cytoplasmic ribonucleoprotein granule
Aspect: cellular component
Evidence codes: IBA biological aspect of ancestor; IEA electronic annotation

Genes annotated directly (5):
- TRIM21 (tripartite motif containing 21): is active in, IEA | located in, IEA
- ZNFX1 (zinc finger NFX1-type containing 1): is active in, IEA | located in, IEA
- HECA (hdc homolog, cell cycle regulator): is active in, IEA
- RBFOX1 (RNA binding fox-1 homolog 1): is active in, IEA
- MCRIP2 (MAPK regulated corepressor interacting protein 2): is active in, IEA | located in, IEA

Genes annotated directly: located in, IEA (51):
A0A8I3PDC8, ATXN2, ATXN2L, C9orf72, CAPRIN1, CASC3, CIRBP, CSDE1, CTSG, DAZAP2, DDX1, DHX36, EIF2S1, EIF3B, EIF4G1, ENDOV, FMR1, FXR1, FXR2, G3BP1, GRB7, HABP4, HIPK2, IGF2BP2, KHSRP,
KPNB1, LARP4, LARP4B, LOC119865722, LOC119876038, MCRIP1, MOV10, NUFIP2, PARP12, PKP1, PRKAA2, PUM2, RBPMS, RBPMS2, RNF135, RPTOR, STAU1, STAU2, TIA1, TIAL1, TRIM25, USP5, VCP, YTHDF2, YTHDF3,
ZFP36

Genes annotated directly: is active in, IBA | located in, IEA (11):
- G3BP2 (G3BP stress granule assembly factor 2)
- IGF2BP1 (insulin like growth factor 2 mRNA binding protein 1)
- IGF2BP3 (insulin like growth factor 2 mRNA binding protein 3)
- LARP1 (La ribonucleoprotein 1, translational regulator)
- LARP1B (La ribonucleoprotein 1B)
- PABPC4 (poly(A) binding protein cytoplasmic 4)
- RC3H1 (ring finger and CCCH-type domains 1)
- RC3H2 (ring finger and CCCH-type domains 2)
- ROCK1 (Rho associated coiled-coil containing protein kinase 1)
- SSB (small RNA binding exonuclease protection factor La)
- ZFAND1 (zinc finger AN1-type containing 1)

Genes annotated directly: is active in, IBA (7):
- DDX25 (DEAD-box helicase 25)
- DDX6 (DEAD-box helicase 6)
- LOC119878910 (polyadenylate-binding protein 1-like 2)
- LOC479071 (probable ATP-dependent RNA helicase DDX6)
- PABPC1L (poly(A) binding protein cytoplasmic 1 like)
- PABPC4L (poly(A) binding protein cytoplasmic 4 like)
- PABPC5 (poly(A) binding protein cytoplasmic 5)
